Compound: [3H]CPP
Species: Homo sapiens
Database: DGIdb

Targets (5):
- GRIN1 (glutamate ionotropic receptor NMDA type subunit 1): inhibitor; GuideToPharmacology
- GRIN2A (glutamate ionotropic receptor NMDA type subunit 2A): inhibitor; GuideToPharmacology
- GRIN2B (glutamate ionotropic receptor NMDA type subunit 2B): inhibitor; GuideToPharmacology
- GRIN2C (glutamate ionotropic receptor NMDA type subunit 2C): inhibitor; GuideToPharmacology
- GRIN2D (glutamate ionotropic receptor NMDA type subunit 2D): inhibitor; GuideToPharmacology
